reproductive tract
Caenorhabditis elegans, Alliance of Genome Resources curated wild-type expression

Identifier: WBbt:0005744
Parent terms: is a body region
Child terms with annotated genes: gonad (1378)
Further genes annotated only to more specific terms: 1377

Genes expressed here (3):
- aly-2 (Chromatin target of PRMT1 protein C-terminal domain-containing protein): (L2 larva Ce, in situ reporter) PMID:22901814; (L3 larva Ce, in situ reporter) PMID:22901814
- egl-27 (Egg-laying defective protein 27;GATA-type domain-containing protein): (L4 larva Ce, in situ reporter) PMID:22901814
- swm-1 (Serine protease inhibitor swm-1): (Nematoda Life Stage, expression assay) PMID:30470702
